bone development disease
Mus musculus, Alliance of Genome Resources disease annotations

A bone disease that results in abnormal growth and development located in bone or located in cartilage.

Identifier: DOID:0080006
Synonyms: bone dysplasia; bone dysplasias; developmental bone disease; developmental bone diseases
Parent terms: is a bone disease; is a Developmental Disease
Child terms with annotated genes: Marshall-Smith syndrome (1); developmental dysplasia of the hip (3); kyphomelic dysplasia (1); craniolenticulosutural dysplasia (2); Miura type epiphyseal chondrodysplasia (1); STAD syndrome (1); FICUS syndrome (1); kyphomelic dysplasia, Itai-Ikegawa type (1); Elsahy-Waters syndrome (1); vitamin D-dependent rickets (4); mandibuloacral dysplasia (2); split hand-foot malformation (5); Fuhrmann syndrome (1); camptodactyly-tall stature-scoliosis-hearing loss syndrome (1); Lenz-Majewski hyperostotic dwarfism (1); Malan syndrome (1); clubfoot (23); Proteus syndrome (1); Marfan syndrome (26); KBG syndrome (1); dysostosis (179); osteochondrodysplasia (254); nevoid basal cell carcinoma syndrome (5); Acro-Osteolysis (2); Short Stature, Facial Dysmorphism, and Skeletal Anomalies with or without Cardiac Anomalies (2); Gigantism (2); Bent Bone Dysplasia Syndrome (2); Dwarfism (146)
Further genes annotated only to more specific terms: 543
Evidence codes: IEA electronic annotation; TAS traceable author statement

Associated genes (39):
- Acan (aggrecan): marker via orthology, IEA based on Acan (Rno) | implicated via orthology, IEA based on ACAN (Hsa)
- Arcn1 (archain 1): implicated via orthology, IEA based on ARCN1 (Hsa)
- Csf1r (colony stimulating factor 1 receptor): implicated via orthology, IEA based on Csf1r (Rno)
- Csgalnact1 (chondroitin sulfate N-acetylgalactosaminyltransferase 1): implicated via orthology, IEA based on CSGALNACT1 (Hsa)
- Fam111a (family with sequence similarity 111, member A): implicated via orthology, IEA based on FAM111A (Hsa)
- Flnb (filamin, beta): implicated via orthology, IEA based on FLNB (Hsa)
- Fto (FTO alpha-ketoglutarate dependent dioxygenase): implicated via orthology, IEA based on FTO (Hsa)
- Gh (growth hormone): marker via orthology, IEA based on Gh1 (Rno) | implicated via orthology, IEA based on GH1 (Hsa), Gh1 (Rno)
- Ghr (growth hormone receptor): implicated via orthology, IEA based on GHR (Hsa)
- Ghrl (ghrelin): marker via orthology, IEA based on GHRL (Hsa)
- Ghsr (growth hormone secretagogue receptor): implicated via orthology, IEA based on GHSR (Hsa)
- Gnpnat1 (glucosamine-phosphate N-acetyltransferase 1): implicated via orthology, IEA based on GNPNAT1 (Hsa)
- Gsc (goosecoid homeobox): implicated via orthology, IEA based on GSC (Hsa)
- Hnrnph1 (heterogeneous nuclear ribonucleoprotein H1): implicated via orthology, IEA based on HNRNPH1 (Hsa)
- Hspa9 (heat shock protein family A (Hsp70) member 9): implicated via orthology, IEA based on HSPA9 (Hsa)
- Igf1 (insulin-like growth factor 1): implicated via orthology, IEA based on IGF1 (Hsa) | marker via orthology, IEA based on Igf1 (Rno)
- Igfbp3 (insulin-like growth factor binding protein 3): marker via orthology, IEA based on IGFBP3 (Hsa)
- Lbr (lamin B receptor): implicated via orthology, IEA based on LBR (Hsa)
- Lmbr1 (limb region 1): implicated via orthology, IEA based on lmbr-1 (Cel)
- Lmbr1l (limb region 1 like): implicated via orthology, IEA based on lmbr-1 (Cel)
- Lrp4 (low density lipoprotein receptor-related protein 4): implicated via orthology, IEA based on lrp4 (Dre)
- Mdm2 (MDM2 proto-oncogene): implicated via orthology, IEA based on MDM2 (Hsa)
- Met (met proto-oncogene, receptor tyrosine kinase): implicated via orthology, IEA based on MET (Hsa)
- Nae1 (NEDD8 activating enzyme E1 subunit 1): implicated via orthology, IEA based on NAE1 (Hsa)
- Npr2 (natriuretic peptide receptor 2): implicated, TAS (Tg(Col11a2-Npr2*)28Keoz) PMID:22870295
- Npr3 (natriuretic peptide receptor 3): implicated via orthology, IEA based on NPR3 (Hsa)
- Nsd1 (nuclear receptor-binding SET-domain protein 1): implicated via orthology, IEA based on NSD1 (Hsa)
- Pappa2 (pappalysin 2): implicated via orthology, IEA based on PAPPA2 (Hsa)
- Pkdcc (protein kinase domain containing, cytoplasmic): implicated via orthology, IEA based on PKDCC (Hsa)
- Prkg2 (protein kinase, cGMP-dependent, type II): implicated via orthology, IEA based on Prkg2 (Rno)
- Puf60 (poly-U binding splicing factor 60): implicated via orthology, IEA based on PUF60 (Hsa)
- Smad4 (SMAD family member 4): implicated via orthology, IEA based on SMAD4 (Hsa)
- Tbce (tubulin-specific chaperone E): implicated via orthology, IEA based on TBCE (Hsa)
- Tg (thyroglobulin): implicated via orthology, IEA based on Tg (Rno)
- Tnfrsf11a (tumor necrosis factor receptor superfamily, member 11a, NFKB activator): implicated via orthology, IEA based on TNFRSF11A (Hsa)
- Trim37 (tripartite motif-containing 37): implicated via orthology, IEA based on TRIM37 (Hsa)
- Tshr (thyroid stimulating hormone receptor): implicated via orthology, IEA based on Tshr (Rno)
- Vdr (vitamin D (1,25-dihydroxyvitamin D3) receptor): implicated via orthology, IEA based on VDR (Hsa)
- Wwox (WW domain-containing oxidoreductase): implicated via orthology, IEA based on Wwox (Rno)
